Organism: Homo sapiens
Source: miEAA, miRPathDB GO Biological process mature

microRNAs (5):
- hsa-miR-143-3p
- hsa-miR-187-3p
- hsa-miR-196b-5p
- hsa-miR-744-5p
- hsa-miR-1246

microRNA set: regulation of calcium-mediated signaling
